Aminosugars metabolism
Homo sapiens, EHMN, ConsensusPathDB

Genes (51):
ARCN1, CHIA, CHIT1, CMAS, COPA, COPB1, COPB2, COPE, COPG1, COPG2, GNPNAT1, HEXA, HEXB, NUP107, NUP133, NUP153, NUP155, NUP160, NUP188, NUP205, NUP210, NUP210L, NUP214, NUP35, NUP37,
NUP42, NUP43, NUP50, NUP54, NUP58, NUP62, NUP62CL, NUP85, NUP88, NUP93, NUP98, OGA, RANBP2, SLC17A5, SLC1A5, SLC2A1, SLC2A2, SLC2A4, SLC38A1, SLC38A2, SLC38A3, SLC38A4, SLC38A5, SLC3A2, SLC6A14,
SLC7A10
